# Neutrophil, Liver, Pancreatic Ductal Adenocarcinoma

Organism: Mus musculus
Source: CellMarker 2.0
Tissue: Liver
Condition: Pancreatic Ductal Adenocarcinoma

Marker genes (2):
- Ly6g (lymphocyte antigen 6 family member G): experiment (PMID 34099731)
- Itgam (integrin alpha M): experiment (PMID 34099731)

Cell Ontology: CL:0000775
Papers: Suppression of tumor-associated neutrophils by lorlatinib attenuates pancreatic cancer growth and improves treatment with immune checkpoint blockade. Nature communications 2021 (PMID 34099731)
